GO term: beta-catenin-TCF complex
Species: Macaca mulatta
Database: Gene Ontology annotations
Description: A protein complex that contains beta-catenin and a member of the T-cell factor (TCF)/lymphoid enhancer binding factor (LEF) family of transcription factors.
Identifier: GO:1990907
Parent terms: is a RNA polymerase II transcription regulator complex
Child terms with annotated genes: beta-catenin-TCF7L2 complex (3)
Aspect: cellular component
Evidence codes: IBA biological aspect of ancestor; IEA electronic annotation

Genes annotated directly: part of, IEA (6):
CTNNB1 LDB1 LOC706619 TCF4 TLE1 TLE3

Genes annotated directly: part of, IBA; IEA (4):
- BCL9 (BCL9 transcription coactivator)
- BCL9L (BCL9 like)
- LEF1 (lymphoid enhancer binding factor 1)
- PYGO2 (pygopus family PHD finger 2)

Genes annotated directly: part of, IBA (4):
- TCF7 (transcription factor 7)
- TCF7L2 (transcription factor 7 like 2)
- TCF7L1 (transcription factor 7 like 1)
- PYGO1 (pygopus family PHD finger 1)
